Breast_Wirapati08_20genes_ERBB2_Module
Homo sapiens, GeneSigDB

Supplementary Table 3-ERBB2 Gene Module; HER2 -phenotype gene module; the module was populated by genes being significantly correlated to ERBB2  as determined in a multivariate linear  model from which the corresponding z-scores were combined in a meta-analytical framework

Tissue: Breast
Study organism: Human
Platform: multiple platforms
Source paper: PMID 18662380, S3-ERBB21

Genes (20):
ABCC11, GSDMB, PRODH, PCGF2, GALNT7, PSMD3, MED1, GRB7, ITGB6, ERBB2, PSMB3, LASP1, CDK12, MIEN1, PNMT, MED24, PGAP3, TCAP, ORMDL3, STARD3
